# TWIK-releated acid-sensitive K+ channel (TASK)

Organism: Rattus norvegicus
Source: Reactome, Enrichment Map gene sets
Note: members projected from human orthologs

Genes (1):
- Kcnk9 (potassium two pore domain channel subfamily K member 9)

Identifier: R-RNO-1299316.1
